Organism: Nakaseomyces glabratus CBS 138
Source: Gene Ontology annotations
Aspect: biological process
Evidence codes: IEA electronic annotation

Genes annotated directly (1):
- CAGL0K05071g: acts upstream of or within, IEA

GO term: regulation of siRNA-independent facultative heterochromatin formation
Any process that modulates the frequency, rate or extent of siRNA-independent facultative heterochromatin assembly.
Identifier: GO:1902801
Synonyms: regulation of heterochromatin island assembly; regulation of heterochromatin island formation; regulation of siRNA-independent facultative heterochromatin assembly
Parent terms: is a regulation of heterochromatin formation
Regulates: regulates siRNA-independent facultative heterochromatin formation
